MPO Gene-Phenotype Associations
Organism: Mus musculus (genes given as human orthologs)
Source: Harmonizome
observed phenotypes of transgenic mice collected from mouse phenotyping studies

ETS2, TMEM79 (increased curvature of zigzag hairs; greater bending arch of the zigzag hairs (Mammalian Phenotype Ontology, MP_0000403))
RET (absent nephrogenic zone; absence of the region found at the periphery of the developing metanephros within which the metanephric mesenchyme aggregates around the tips of the ureteric tree to form the nephrons;in rodents including mice, this region normally persists for a few days postnatally, although it is lost in humans by 36 weeks of gestation (Mammalian Phenotype Ontology, MP_0011407))
CLCN5, GPRC6A (increased urine beta2-microglobulin level; greater than the normal amount of beta2-microglobulin in the urine; may indicate renal tubule disease, drug-induced renal toxicity, heavy metal-induced renal disease, lymphomas, leukemia, or myeloma (Mammalian Phenotype Ontology, MP_0011556))
CTNNB1, FGF10, KRT17, ZDHHC21 (abnormal hair follicle physiology; any functional anomaly of the invagination of the epidermis from which the hair shaft develops (Mammalian Phenotype Ontology, MP_0011194))
CRIM1, FOXC2, LMX1B (absent glomerular endothelium fenestra; absence of the large plasma membrane-lined circular pores that normally perforate the flattened glomerular endothelium; loss of fenestrae may lead to a reduction in the glomerular filtration rate or proteinuria (Mammalian Phenotype Ontology, MP_0011455))
CTNS, LGR4, NOTCH1, NPC1, SLC4A11 (corneal deposits)
HR (distended hair follicles; follicles that have swollen or expanded from the skin (Mammalian Phenotype Ontology, MP_0000385))
ATP7B, SCO2, STEAP3 (increased liver copper level; a greater accumulation of copper in the liver tissue compared to controls (Mammalian Phenotype Ontology, MP_0003066))
GABPA (increased cell mass; greater total physical bulk or volume of a cell compared to the normal state (Mammalian Phenotype Ontology, MP_0003903))
ADAMTS1, ESRRG (absent kidney papilla; absence of the apex (tip) of a renal pyramid i.e. the location where each medullary pyramid empties urine into a minor calyx (Mammalian Phenotype Ontology, MP_0011303))
CACNA1B, CCL13, CCL3L3, CCR2, DRD2, NPY2R (aversion to addictive substance; purposeful avoidance of an addictive substance due to dislike (Mammalian Phenotype Ontology, MP_0002554))
COL19A1, GUCY1B1, SPRY2, TBC1D32 (dilated esophagus; an expansion in the lumen volume of the part of the digestive canal through which food passes from the pharynx to the stomach (Mammalian Phenotype Ontology, MP_0004548))
DTNBP1, KXD1, PMEL (abnormal choroid melanin granule morphology; any structural anomaly of the pigment particles in the choroid (Mammalian Phenotype Ontology, MP_0010193))
APC, LATS1 (absent nipple; Congenital failure to develop, and absence of, the nipple. (Human Phenotype Ontology, HP_0002561))
FGFR2, GTF2IRD1, LMNA, ROR2 (abnormal orbit size; deviation from the normal size of the orbit (Mammalian Phenotype Ontology, MP_0006210))
EPHB2, NRN1, SYN3 (delayed axon extension; an increased amount of time required for an axon to extend from a neuron cell body and find the target (Mammalian Phenotype Ontology, MP_0002946))
OPN4, POU4F2 (abnormal visual pursuit; An impairment of the ability to track objects with the ocular smooth pursuit system, a class of rather slow eye movements that minimizes retinal target motion. (Human Phenotype Ontology, HP_0007772))
AGPAT2, MSX2, NFE2L2, TGFB1 (ameloblast degeneration; a retrogressive impairment of function or destruction of the epithelial cells of the inner later of the enamel organ of the developing tooth (Mammalian Phenotype Ontology, MP_0000129))
GLRA1 (increased b wave amplitude; increase in the size (height or maximum displacement) of the b wave as measured in the electroretinogram (Mammalian Phenotype Ontology, MP_0012146))
KMT2A, MAPK14, MYMK (abnormal myoblast differentiation; anomaly in the process in which a relatively unspecialized cell acquires specialized features of a myoblast, a mononucleate cell type that, by fusion with other myoblasts, gives rise to the myotubes that eventually develop into striated muscle fibers (Mammalian Phenotype Ontology, MP_0011808))
CNBP (absent telencephalon; absence of the enlarged anteriolateral part of the brain; consists of the paired cerebral hemispheres and olfactory bulbs, the basal ganglia and the connecting structures (Mammalian Phenotype Ontology, MP_0012683))
PLAT, ZAP70 (chronic joint inflammation; persistent inflammatory response in the joints, often caused by persistent infection or during an autoimmune response (Mammalian Phenotype Ontology, MP_0002935))
FGF9, NR0B1, SMAD1, TCF21 (disorganized testis cords; derangement of the pattern of the attachments derived from the primordial seminiferous cords that differentiate into seminiferous tubules in adolescence (Mammalian Phenotype Ontology, MP_0006419))
GFRA3 (superior cervical ganglion degeneration; retrogressive pathological change or loss of the largest group of paravertebral ganglia of the sympathetic trunk which normally lies at the base of the skull and innervates the head and neck (Mammalian Phenotype Ontology, MP_0009561))
EDAR, LEF1, MSX1, PAX9, TRAF6 (absent molars; Agenesis of molar tooth. (Human Phenotype Ontology, HP_0011054))
GLI3, SLC8A1 (enlarged first pharyngeal arch; increased size of the first branchial arch (Mammalian Phenotype Ontology, MP_0006343))
CLCN3, DISC1, GM2A, NR2E1, RELN (abnormal parahippocampal gyrus morphology; any structural anomaly of the ridge in the cerebral cortex that contains the olfactory cortex and that plays a role in the formation of topographical memory (Mammalian Phenotype Ontology, MP_0004168))
AIRE (chronic pancreas inflammation; persistent inflammatory response in the pancreas, often caused by persistent infection or during an autoimmune response (Mammalian Phenotype Ontology, MP_0003341))
AXIN1, DACT1 (urethra atresia; closure, or failure to develop a connection in the canal that leads from the bladder and discharges urine externally (Mammalian Phenotype Ontology, MP_0003591))
FOXI1 (dilated posterior semicircular canal; stretched or widened aperture of the luminal space of the posterior semicircular canal (Mammalian Phenotype Ontology, MP_0006016))
